Organism: Mus musculus
Source: Alliance of Genome Resources curated wild-type expression
Aspect: anatomical structure

Genes expressed here (15):
- Wnt9a (WNT family member 9A): (TS28, RNA in situ)
- Lef1 (lymphoid enhancer binding factor 1): (TS28, RNA in situ)
- Wnt4 (WNT family member 4): (TS28, RNA in situ)
- Wnt5a (WNT family member 5A): (TS28, RNA in situ)
- Kdm1a (lysine (K)-specific demethylase 1A): (TS28, RNA in situ)
- Wnt2b (wingless-type MMTV integration siteWNT): (TS28, RNA in situ)
- Dnmt3a (DNA methyltransferase 3A): (TS28, RNA in situ)
- Rspo4 (R-spondin 4): (TS28, RNA in situ)
- Dnmt1 (DNA methyltransferase 1): (TS28, RNA in situ)
- Srd5a2 (steroid 5 alpha-reductase 2): (TS28, RNA in situ)
- Wnt6 (WNT family member 6): (TS28, RNA in situ)
- Wnt2 (WNT family member 2): (TS28, RNA in situ)
- Wif1 (Wnt inhibitory factor 1): (TS28, RNA in situ)
- Wnt5b (WNT family member 5B): (TS28, RNA in situ)
- Dnmt3b (DNA methyltransferase 3B): (TS28, RNA in situ)

Structure: mesenchymal layer of prostatic urethra
The mesenchymal layer of prostatic urethra (mlprur) (TS:28-28) is the mesenchymal layer of the prostatic urethra located between the epithelium and muscle layers. Contains smooth muscle cells and mesenchymal/fibroblastic/stromal cells, blood vessels and nerves. Subdivided into lamina propria, muscularis mucosa and submucosa.
Identifier: EMAPA:30954
Parent terms: part of prostatic urethra
Child terms with annotated genes: submucosa of prostatic urethra (11); muscularis mucosa of prostatic urethra (8); lamina propria of prostatic urethra (14)
